GO term: endoplasmic reticulum unfolded protein response
Species: Macaca mulatta
Database: Gene Ontology annotations
Description: The series of molecular signals generated as a consequence of the presence of unfolded proteins in the endoplasmic reticulum (ER) or other ER-related stress; results in changes in the regulation of transcription and translation.
Identifier: GO:0030968
Synonyms: ER unfolded protein response; erUPR
Parent terms: is a response to endoplasmic reticulum stress; is a intracellular signal transduction; part of cellular response to unfolded protein
Child terms with annotated genes: IRE1-mediated unfolded protein response (8); PERK-mediated unfolded protein response (6); ATF6-mediated unfolded protein response (3)
Aspect: biological process
Evidence codes: IBA biological aspect of ancestor; IEA electronic annotation

Genes annotated directly (3):
- OS9 (OS9 endoplasmic reticulum lectin): involved in, IEA; IBA
- ERLEC1 (endoplasmic reticulum lectin 1): involved in, IEA; IBA
- DERL1 (derlin 1): involved in, IEA; IBA

Genes annotated directly: involved in, IEA (14):
- AATF (apoptosis antagonizing transcription factor)
- ATF3 (activating transcription factor 3)
- ATF4 (activating transcription factor 4)
- CREB3 (cAMP responsive element binding protein 3)
- DDIT3 (DNA damage inducible transcript 3)
- DNAJC3 (DnaJ heat shock protein family (Hsp40) member C3)
- EIF2AK3 (eukaryotic translation initiation factor 2 alpha kinase 3)
- ERN1 (endoplasmic reticulum to nucleus signaling 1)
- ERN2 (endoplasmic reticulum to nucleus signaling 2)
- PTPN1 (protein tyrosine phosphatase non-receptor type 1)
- QRICH1 (glutamine rich 1)
- RNF7 (ring finger protein 7)
- SIRT1 (sirtuin 1)
- XBP1 (X-box binding protein 1)

Genes annotated directly: involved in, IBA (15):
ATF6 ATF6B EDEM2 EDEM3 ERO1A ERO1B HERPUD1 HERPUD2 PARP8 PKM RHBDD2 SERP1 SERP2 TMBIM4 TMTC4

Genes annotated directly: involved in, IBA; IEA (9):
- AMFR (autocrine motility factor receptor)
- CDK5RAP3 (CDK5 regulatory subunit associated protein 3)
- DERL2 (derlin 2)
- DERL3 (derlin 3)
- HSPA5 (heat shock protein family A (Hsp70) member 5)
- PARP16 (poly(ADP-ribose) polymerase family member 16)
- TBL2 (transducin beta like 2)
- WFS1 (wolframin ER transmembrane glycoprotein)
- YOD1 (YOD1 deubiquitinase)

Further genes annotated to more specific terms (7):
- EIF2S1 (eukaryotic translation initiation factor 2 subunit alpha)
- DNAJC10 (DnaJ heat shock protein family (Hsp40) member C10)
- NFE2L2 (NFE2 like bZIP transcription factor 2)
- RPAP2 (RNA polymerase II associated protein 2)
- MANF (mesencephalic astrocyte derived neurotrophic factor)
- TSLIG1 (tRNA splicing ligase complex subunit 1)
- RTCB (RNA 2',3'-cyclic phosphate and 5'-OH ligase)
